Disease: Flavivirus Infections
Species: Mus musculus
Database: Rat Genome Database disease ontology annotations
Description: Infections with viruses of the genus FLAVIVIRUS, family FLAVIVIRIDAE.
Identifier: DOID:9004146
Synonyms: Flavivirus infection; Flavivirus infectious disease
Parent terms: is a Flaviviridae Infections
Child terms with annotated genes: tick-borne encephalitis (2); Zika fever (9); Japanese encephalitis (2); dengue disease (20); West Nile fever (11); yellow fever (1)
Evidence codes: IEP expression pattern; ISO sequence orthology

Genes annotated directly (2):
- Ifna2 (interferon alpha 2): ISO from CTD PMID:16902856
- Prf1 (perforin 1 (pore forming protein)): IEP PMID:21908734

Further genes annotated to more specific terms (43):
Cd40lg, Mill2, Il1rl1, Ppp1r15a, Rfc1, Ido1, Ddit3, Atf4, S100b, Clec5a, Mavs, Osbp, Cd1d1, Il21, Plce1, Mir146, Ifih1, Cd40, Tap2, Slc6a4, Tlr3, Ern1, Rnasel, Il33, Stat2,
Sting1, Rigi, Camk2n1, Ccr5, Mapk8, Cxcr2, F2, Atg16l1, Edem1, Cd209d, Lcn2, Fcgr3, Ripk3, Mir21a, Gc, Irf5, Xbp1, Hspa5
